Disease: dilated cardiomyopathy 1U
Species: Mus musculus
Database: Alliance of Genome Resources disease annotations
Description: A dilated cardiomyopathy that has material basis in mutation in the PSEN1 gene on chromosome 14q24.3.
Identifier: DOID:0110455
Synonyms: CMD1U
Parent terms: is a autosomal dominant disease; is a dilated cardiomyopathy
Evidence codes: IEA electronic annotation

Associated genes (1):
- Psen1 (presenilin 1): implicated via orthology, IEA based on PSEN1 (Hsa)
